TRAFD1 (TRAF-type zinc finger domain containing 1)
Homo sapiens, ChIP-Atlas target genes

Method: ChIP-seq peaks within 1 kb of the transcription start site, averaged over public experiments; at most 1,000 genes are listed

Genes ranked by mean peak score (1000):
NPAS4, XKR7, MTRNR2L2, IQSEC3, HTR5A, RAB37, CELSR3, INSM2, MTRNR2L8, L1CAM, GLRA1, RANBP3, CPLX2, ABCC6, SNAP25, BARHL1, EPHA10, STX16, MED23, HPCA, DDX1, IPO4, RAB5IF, PLEKHM3, NOL7,
KANSL3, NRL, DCAF11, GTF3C3, NME1-NME2, NME1, RABGGTA, H4C12, SCFD1, SF3A3, NEURL2, DCP1A, CTSA, RBM45, DTD2, CDK5RAP1, UNC80, NUF2, POLR2J3, SNRPB2, SLC12A5, NOL11, ZNF23, HEMK2, TRMT61B,
DUS2, DDX28, MRPS23, FRA10AC1, TEFM, USPL1, HMGB1, BRMS1L, CPPED1, TRIP4, POLR3E, TIGD1, EIF4E2, CRNKL1, CFAP61, TSSC4, HBQ1, CMTR2, NDUFAF5, ESF1, RPL5, MCOLN1, CLEC16A, TMEM242, SLC7A6OS,
PRMT7, NUBP1, IRF9, WTAP, SOD2, ANK1, RANBP2, MBIP, STAT3, CCNC, GTF2H3, EIF2B1, VTA1, NMBR, CASC3, PCNA, RPL38, NET1, FAM227B, DTWD1, CSTF1, AURKA, TM9SF1, MTF2, DDIT4,
DCP1B, ZC3H6, NUS1, C14orf119, ACIN1, SECISBP2L, TAF3, SLC25A3, F7, MRPL3, CHGB, SLC39A3, AIP, SNRPC, SLC25A21, RWDD1, RBM28, PPARD, HECTD1, BIRC6, NBPF1, TCFL5, STX18, RPS7, NSG2,
LHFPL5, RPS15, ASNSD1, ASDURF, UGGT1, PSMD7, PDRG1, GMCL1, COIL, STK17A, METTL9, PLS1, NSUN5, NDUFS3, KBTBD4, GCA, COMMD1, PCOTH, MIPEP, TSFM, ZNF292, PLCB1, DDX18, OPA1, MRPL27,
EME1, FANCD2, RPS6, MOB4, MARCHF4, SCAF11, RETSAT, PRMT5, PNPT1, PEX3, ADAT2, RRN3, LDAH, KLHL7, NPPB, GINS1, YARS1, TAP2, S100PBP, RTF2, MAPK8IP2, CHGA, VWC2L, TM2D1, ZNF286A,
NUDT15, SLC33A1, PSMD3, CCNL1, ZNG1A, TMEM181, AAR2, SNRPB, IFT38, RBKS, PGRMC2, MRPL44, MDP1, COPS8, COPS7A, BABAM2, UBFD1, EARS2, CRLS1, TMC7, TMA16, TBC1D19, CHRM4, ATP5MC2, NFX1,
MYH7B, GSS, FANCL, RPL31, SRSF6, LRRC59, C2CD5, LTV1, GOSR2, DHDDS, COG7, SRSF11, SRSF1, MARCHF7, LRRC40, EIF1AD, BANF1, EXOC2, SKIC2, RIF1, NELFE, CYCS, TASP1, SAR1B, CTNNB1,
CCAR2, TINF2, TEX10, SLC44A1, COX16, WDR35, TOR2A, TMEM186, SLX1B, SLX1A, PMM2, MRPL38, BOLA2B, BOLA2-SMG1P6, BOLA2, PTK6, PRORP, PPP2R3C, MIA2, H4C3, GOPC, ANKRD36C, TATDN3, RGPD8, RGPD5,
NSL1, HEATR5A, H4C11, CTR9, ZNF770, TMX4, TACO1, STMN3, NTAN1, NHLRC1, MRPL39, G2E3, UBXN6, PYROXD1, MAP2K2, DYNC2I1, DMAP1, SNRPE, SGF29, PYGB, NDUFAF1, NDUFA12, MRPS17, KIAA0513, ABCF1,
INTS12, GSTCD, AP1G2, RAE1, NOC3L, GTF2H2C_2, GTF2H2, EIF2B5, DPY19L4, SLC24A1, SEC23A, R3HCC1, P4HA1, KDM8, INTS14, BLOC1S5, VGF, TPH2, SCAP, MNAT1, KIAA1586, DHRS4L2, AP3S2, DNAH14, ACBD4,
AATF, TRIM46, KRTCAP2, IPO11, EAPP, RSL1D1, ITGB3BP, HEXA, EFCAB7, COPS7B, CD8A, ANKRD36, ZNF451, MRPL21, MEMO1, IGHMBP2, FITM2, EXOSC6, CCDC43, ZNF846, UBE2Q1, PIKFYVE, NDUFS7, MTERF1, CHD8,
BECN1, TMEM170A, SLC45A4, NAA20, C10orf88, ZBTB45, TMEM230, SCAND1, SAAL1, PTPRN, LPIN3, VPS33A, RFC1, VPS25, SRP9, UCKL1, TTC5, HNRNPA1L2, AQR, NUP153, NPRL3, PRICKLE4, HIBCH, FRS3, ATR,
FASTKD4, FASTKD1, BMS1, APMAP, USP39, TBP, TBL3, SPEF2, RARS1, PSMB1, PNN, NRSN1, NAT10, MDC1, C2orf68, SLC35A3, PSMF1, NGDN, MRPS18C, MANBAL, HELQ, ATIC, AFTPH, ZCCHC3, WASHC1,
TOMM22, COMMD3-BMI1, COMMD3, ZNRF2, TTLL11, TCAF2, SLC30A5, RGPD6, GRM1, FBXO33, EPM2A, ZNF232, SMIM26, RBM12, PAFAH2, NAGK, LAMTOR5, KBTBD7, CPNE1, CAMLG, WDR11, TRIM74, TRIM52, PRDX1, MAGOH,
LATS1, FAM8A1, F10, CDK5RAP3, SNX17, RPS3A, RPL27, RNF43, PKP4, PINX1, MPI, MET, KIFC1, G6PC3, FAM53C, ESCO1, EIF2B4, CDC25C, CD300LG, PRMT2, PPM1H, LOC101928764, KCTD5, ZNF554, WFDC3,
SRP54, SNRPD1, HEXIM1, FGFBP3, ERCC4, EIF3C, DR1, DNTTIP1, CKLF-CMTM1, CKLF, ATXN2L, TAF5, RINT1, NUP54, MBD1, GORAB, CLYBL, TIPIN, SVOP, MLST8, MED11, DYNC2LI1, CDH24, CCDC107, C19orf53,
VAC14, STAG1, LONP1, FBXO22, EXD2, CRB1, CATSPERD, ASF1A, TUBD1, RPS6KB1, PPP2CB, DPP8, ZNF33A, SLC9B1, NR1H2, AFG1L, TMEM208, RPUSD4, PSMC1, NUFIP2, FBXL9P, FUS, SIRAL1, ZC3H10, SLC30A6,
RPL23, MRPL24, GTF2H2C, CDC16, ALKBH2, AHCY, QTRT1, NUP107, MRPL19, MAPKAPK5, LTO1, ALG10, ZNF84, USP36, MSL2, MMADHC, KAT7, ALG1, ZNF337, FAABTP, RPL26L1, PLD3, MRPL17, ETFDH, CBFA2T2,
C4orf46, C19orf47, ABT1, WDR70, IFT70A, THOC3, RTTN, NCOA5, HUS1, FAM149B1, ECD, CCDC144A, CALM2, ATG16L1, ATF2, TRAPPC12, TNFRSF21, OLA1, MRPS7, MRPL20, GGA3, ZFYVE27, TTPAL, RIOK1, HARS2,
HARS1, GOT2, CLVS1, CLK2, CHMP7, CAGE1, TMEM101, NOP9, LOC112694756, EFTUD2, DHRS1, DNAAF19, ZCCHC4, USO1, TOMM6, RPGRIP1L, PDAP1, LIN54, FTO, FOSL2, E2F6, DUS1L, BUD31, TMEM248, TMEM18,
SGO2, METTL8, DCAF17, COQ9, CIAPIN1, CBS, ADRA1D, ZNF843, ZNF484, TFIP11, SDHAF3, EIF2S2, C6orf89, ALG10B, ZNRD2, UGP2, TBC1D13, SSNA1, RRM1, NOP14, MUL1, MRPS31, TMT1B, GRK4, DEF6,
ANAPC2, ZNF391, ZNF184, SPRYD4, PBK, NEU4, H4C4, DCAF10, API5, ABCA3, ZNF343, MTIF2, MRPL45, KATNA1, FOXN2, DDX46, CXXC1, ZNF212, TOX4, SRPRB, RNASEH1, RAB2B, PSMD12, PRPF6, NPRL2,
NDC80, METTL4, MAPK14, MAFB, CYB561D2, ZNF133, TRIB1, TAF1C, SUPT7L, SLC4A1AP, PRKCSH, NHEJ1, ODAD3, SNAP47, RPL9, OSBPL8, LIAS, JMJD4, IQCH, HAUS5, GEMIN2, CPNE5, AAGAB, PPP2R5A, MED15,
LDHA, DHODH, DCLRE1B, CNOT11, AP4B1, SYS1, RMND1, PTRHD1, PARP2, MRPL53, MMUT, SLC60A2, FAM110A, ERLIN2, EIF3CL, CENPQ, CENPO, CEBPZ, CDC5L, CATSPERG, CANT1, DCPH1, TOMM34, TMEM14C, TCTN3,
SUPT16H, NOB1, MICU1, HMGN4, EVI5, MTRFR, TPRKB, TMEM106B, SNX5, SELENOM, SEC14L1, SDHD, RBM7, PPP4R3B, PMVK, NDEL1, MRPL58, MPHOSPH10, MGME1, MCEE, ITPR1, IARS1, DUSP11, C11orf71, ZFPM1,
ZFP91, TAF13, SMARCD2, SLC35E2A, RAB5A, PTP4A2, POLR1H, PKN2, NUP155, NFE2L2, MMP24, IFNAR1, GHDC, FMNL3, EFHB, CYB5B, ZNF461, TUFM, SLC25A51, SH2B1, NBN, MRPS33, HEATR6, GTF2IRD2B, GFM1,
DNMT3A, AGMAT, WWOX, TRIM50, TMTC3, TBCEL-TECTA, TBCEL, SEPTIN7, RPS16, RPL37, RAD54L2, PSMD8, PARL, CEP290, CCDC28A, ZNF383, WDR33, UBE2D3, TMEM222, SRRD, SNF8, SF3A2, PLEKHJ1, MORN2, LNPEP,
KRR1, INO80C, HPS4, DOP1A, DHX57, CISD2, CDIN1, C1QBP, SF3B6, SACM1L, RAD52, PLK3, OMA1, IFT172, GPN3, GANAB, FAM228B, FAM216A, FAM133B, DAB1, THG1L, SULT1A4, SULT1A3, SPOP, SPATA6L,
RTEL1, PLPP6, ORAI3, NOMO3, NOMO1, MST1, GTPBP4, ESD, EEF1AKMT2, DHRS4, CWC25, CFAP418, APOA2, ZNF529, ZNF180, WASHC5, TMEM14B, TM4SF5, PRR3, PLXNB1, PAIP2, OXA1L, NUP58, NSMCE2, INTS6,
INTS5, IDH3B, EDC3, DYNC2H1, DSTYK, CDIPT, CCDC83, UTP11, TTC23L, TOMM5, TMEM169, TBC1D32, STK10, STAU1, SERINC3, RPP21, PYROXD2, PECR, NLRC4, MRPL40, MAVS, MAP2K1, KIAA1191, HIRA, GTF2H4,
EPRS1, DDX41, DDX27, BBS1, BAK1, ARPC2, ZNF721, ZKSCAN8, ZFYVE1, UBN2, TRMT11, DYNLT2, TAMM41, PRRG2, PPIP5K2, PIGG, PHF1, PFDN4, NOSIP, GRIA2, GPR6, GIN1, ERMARD, ERCC5, DYNLRB2,
CTNNBL1, CLTB, BCL7C, BBS5, ACSL6, WDR53, ULK4, TXNIP, RPTOR, PSMC4, PDHB, NAT8, MTERF2, KLLN, ITGB1, FBXO45, BAIAP2, AARS2, WDR48, UTP23, SERBP1, SELENOI, SCN11A, PSME3, PKIG,
NFAM1, NANP, MOGS, IQCB1, IKZF3, H4C15, H4C14, EIF4A3, EIF3K, EAF2, DENR, CDK11B, CDC73, ADGRF3, WDR74, WDR36, UCHL3, TUBGCP3, SUMO1, STAM2, SPTY2D1, SPAG16, SNRPF, SLC19A3, RAD50,
MRPS35, HIRIP3, COMMD6, CEP126, C18orf21, UQCC6, ANKRD26, USP15, TRAPPC8, TOR1AIP1, SNRNP200, RPS3, PHACTR4, NAA38, MKS1, ISOC1, HSD3B7, HMGCR, HEATR3, GSTM4, GSPT1, GRIN2A, EIF2B3, DNAJC19, CYB5D1,
ABCB10, ZMPSTE24, UBR7, TRAPPC6B, TMEM41A, TIMMDC1, SMARCAL1, RAB7A, RAB10, POLDIP3, NECAP2, NCOA3, MRPL12, LAPTM4A, INO80B, GZF1, GOSR1, GON7, DHX40, CYTH1, ARPP19, UBE4A, SURF6, SOS1, SOCS3,
SIKE1, RNF8, PSMD9, PMS2, PARD6A, NFATC4, NECAP1, NARS1, MRPS10, MEA1, KLHDC3, HPD, HBS1L, FBXO38, ESYT3, EDEM2, EDC4, DNAH7, DHX33, CEP120, PEX39, ARL6IP1, AMZ2, AIMP2, ACD,
WDR87, UBXN4, TRIM37, TIMM23, THADA, SIPA1L3, RSRP1, RANBP6, PDE4A, KDM3A, KAT2A, GINS3, FCF1, FARSB, EFNB2, DLK2, COX18, CCDC59, AREL1, ADSL, TTC28, TSR1, TRIM25, TMEM237, SRSF2,
SGSM2, PPP1R11, NPAT, MTMR9, MTHFS, MRPL33, MFSD11, KDM2A, IFT52, HPN, HNF1A, FAM177A1, EMC8, EED, COX4I1, CNPY2, CCNB1, ATM, ATG5, AP4E1, ABHD12, ZNF420, ZNF300, YWHAB, VPS72
